Compound: 1,2-DIMETHYLNAPHTHALENE
Species: Homo sapiens
Database: DSigDB
Evidence: PubChem bioassay activity

Targets (1):
- AHR (aryl hydrocarbon receptor): Potency 1.9331 uM
